GO term: membrane protein proteolysis
Species: Dictyostelium discoideum
Database: Gene Ontology annotations
Description: The proteolytic cleavage of a transmembrane protein leading to the release of its intracellular or ecto-domains.
Identifier: GO:0033619
Parent terms: is a proteolysis
Child terms with annotated genes: membrane protein ectodomain proteolysis (3); membrane protein intracellular domain proteolysis (1)
Aspect: biological process
Evidence codes: IBA biological aspect of ancestor

Genes annotated directly (1):
- DDB_G0292836 (peptidase A22B family protein): involved in, IBA

Further genes annotated to more specific terms (4):
- ncstn (gamma-secretase subunit)
- psenB (peptidase A22 family protein)
- mbtps2 (membrane-bound transcription factor peptidase, site 2)
- psenA (peptidase A22 family protein)
